carotid stenosis
Homo sapiens, Alliance of Genome Resources disease annotations

Narrowing or stricture of any part of the CAROTID ARTERIES, most often due to atherosclerotic plaque formation. Ulcerations may form in atherosclerotic plaques and induce THROMBUS formation. Platelet or cholesterol emboli may arise from stenotic carotid lesions and induce a TRANSIENT ISCHEMIC ATTACK; CEREBROVASCULAR ACCIDENT; or temporary blindness (AMAUROSIS FUGAX). (From Adams et al., Principles of Neurology, 6th ed, pp 822-3)

Identifier: DOID:13001
Synonyms: Carotid Artery Narrowing; Carotid Artery Narrowings; Carotid Artery Plaque; Carotid Artery Plaques; Carotid Artery Stenoses; Carotid Artery Stenosis
Parent terms: is a carotid artery disease; is a Arterial Occlusive Diseases
Evidence codes: IAGP association of genotype and phenotype; IEA electronic annotation; IEP expression pattern

Associated genes (17):
- CNP (2',3'-cyclic nucleotide 3' phosphodiesterase): implicated via orthology, IEA based on Cnp (Rno)
- F2 (coagulation factor II, thrombin): implicated, IAGP PMID:15748240
- FABP2 (fatty acid binding protein 2): implicated, IAGP PMID:16013194
- IL4 (interleukin 4): marker via orthology, IEA based on Il4 (Rno)
- LPA (lipoprotein(a)): marker, IEP PMID:15748240
- MFN2 (mitofusin 2): implicated via orthology, IEA based on Mfn2 (Rno)
- MMP1 (matrix metallopeptidase 1): implicated, IAGP PMID:12364729
- MMP3 (matrix metallopeptidase 3): implicated, IAGP PMID:12364729
- MT2A (metallothionein 2A): implicated, IAGP PMID:17622311
- MTHFR (methylenetetrahydrofolate reductase): implicated, IAGP PMID:15748240
- NR1H3 (nuclear receptor subfamily 1 group H member 3): marker, IEP PMID:16311343
- PLA2G7 (phospholipase A2 group VII): marker, IEP PMID:22075154
- PROCR (protein C receptor): marker via orthology, IEA based on Procr (Rno)
- PTGIS (prostaglandin I2 synthase): implicated, IAGP PMID:28704403
- TLR2 (toll like receptor 2): implicated via orthology, IEA based on Tlr2 (Rno)
- TLR4 (toll like receptor 4): implicated via orthology, IEA based on Tlr4 (Rno)
- VCAM1 (vascular cell adhesion molecule 1): implicated via orthology, IEA based on Vcam1 (Rno)

Shown not to apply (1):
- IL10 (interleukin 10): not implicated, IAGP PMID:16804000
